positive regulation of tooth mineralization
Homo sapiens, Gene Ontology annotations

Any process that activates or increases the frequency, rate or extent of tooth mineralization, the deposition of calcium salts in tooth structures.

Identifier: GO:0070172
Parent terms: is a positive regulation of biomineral tissue development; is a regulation of tooth mineralization
Regulates: positively regulates tooth mineralization
Child terms with annotated genes: positive regulation of enamel mineralization (5)
Aspect: biological process
Evidence codes: IDA direct assay; IMP mutant phenotype; TAS traceable author statement

Genes annotated directly (3):
- AMELX (amelogenin X-linked): involved in, TAS PMID:2509010
- TFAP2A (transcription factor AP-2 alpha): involved in, IDA PMID:19578371
- WNT6 (Wnt family member 6): involved in, IMP PMID:20113781

Further genes annotated to more specific terms (5):
- CFTR (CF transmembrane conductance regulator)
- ODAPH (odontogenesis associated phosphoprotein)
- SLC4A2 (solute carrier family 4 member 2)
- ENAM (enamelin)
- AMTN (amelotin)
